H4/H2A histone acetyltransferase complex
Canis lupus familiaris, Gene Ontology annotations

A multisubunit complex that catalyzes the acetylation of histones H4 and H2A.

Identifier: GO:0043189
Synonyms: H4/H2A HAT complex
Parent terms: is a H4 histone acetyltransferase complex
Child terms with annotated genes: NuA4 histone acetyltransferase complex (23)
Aspect: cellular component
Evidence codes: IEA electronic annotation

Genes annotated directly (1):
- MRGBP (MRG domain binding protein): part of, IEA

Further genes annotated to more specific terms (22):
- EPC2 (enhancer of polycomb homolog 2)
- MEAF6 (MYST/Esa1 associated factor 6)
- BRD8 (bromodomain containing 8)
- VPS72 (vacuolar protein sorting 72 homolog)
- YEATS2 (YEATS domain containing 2)
- MORF4L1 (mortality factor 4 like 1)
- ACTBL2 (actin beta like 2)
- RUVBL1 (RuvB like AAA ATPase 1)
- ACTG1 (actin gamma 1)
- MBTD1 (mbt domain containing 1)
- RUVBL2 (RuvB like AAA ATPase 2)
- KAT5 (lysine acetyltransferase 5)
- DMAP1 (DNA methyltransferase 1 associated protein 1)
- KAT8 (lysine acetyltransferase 8)
- ACTL8 (actin like 8)
- TRRAP (transformation/transcription domain associated protein)
- ACTL6B (actin like 6B)
- EP400 (E1A binding protein p400)
- EPC1 (enhancer of polycomb homolog 1)
- MSL3 (MSL complex subunit 3)
- ING3 (inhibitor of growth family member 3)
- MORF4L2 (mortality factor 4 like 2)
